# secondary alcohol metabolic process

Organism: Homo sapiens
Source: Gene Ontology annotations
Aspect: biological process
Evidence codes: IEA electronic annotation

The chemical reactions and pathways involving secondary alcohol.

Genes annotated directly (1):
- SQLE (squalene epoxidase): involved in, IEA

Further genes annotated to more specific terms (90):
- CYP11A1 (cytochrome P450 family 11 subfamily A member 1)
- SOAT2 (sterol O-acyltransferase 2)
- STARD3 (StAR related lipid transfer domain containing 3)
- GBA1 (glucosylceramidase beta 1)
- IDI1 (isopentenyl-diphosphate delta isomerase 1)
- IDH3A (isocitrate dehydrogenase (NAD(+)) 3 catalytic subunit alpha)
- LCAT (lecithin-cholesterol acyltransferase)
- IDH1 (isocitrate dehydrogenase (NADP(+)) 1)
- SOAT1 (sterol O-acyltransferase 1)
- ARV1 (ARV1 fatty acid homeostasis modulator)
- APOL2 (apolipoprotein L2)
- ABCG1 (ATP binding cassette subfamily G member 1)
- APOA1 (apolipoprotein A1)
- NPC1L1 (NPC1 like intracellular cholesterol transporter 1)
- CETP (cholesteryl ester transfer protein)
- ABCA5 (ATP binding cassette subfamily A member 5)
- APOF (apolipoprotein F)
- FDFT1 (farnesyl-diphosphate farnesyltransferase 1)
- PLPP6 (phospholipid phosphatase 6)
- SCAP (SREBF chaperone)
- CYP2C9 (cytochrome P450 family 2 subfamily C member 9)
- SCARF1 (scavenger receptor class F member 1)
- DHCR7 (7-dehydrocholesterol reductase)
- FDXR (ferredoxin reductase)
- SULT1C3 (sulfotransferase family 1C member 3)
- OSBPL1A (oxysterol binding protein like 1A)
- MBTPS2 (membrane bound transcription factor peptidase, site 2)
- IDH3G (isocitrate dehydrogenase (NAD(+)) 3 non-catalytic subunit gamma)
- ANGPTL3 (angiopoietin like 3)
- CLN8 (CLN8 transmembrane ER and ERGIC protein)
- EBP (EBP cholestenol delta-isomerase)
- SULT2A1 (sulfotransferase family 2A member 1)
- INSIG2 (insulin induced gene 2)
- LBR (lamin B receptor)
- CYP7A1 (cytochrome P450 family 7 subfamily A member 1)
- HSD17B7 (hydroxysteroid 17-beta dehydrogenase 7)
- PMVK (phosphomevalonate kinase)
- SULT2B1 (sulfotransferase family 2B member 1)
- UGT1A4 (UDP glucuronosyltransferase family 1 member A4)
- PPARD (peroxisome proliferator activated receptor delta)
- ABCA1 (ATP binding cassette subfamily A member 1)
- GBA2 (glucosylceramidase beta 2)
- DHCR24 (24-dehydrocholesterol reductase)
- HDLBP (high density lipoprotein binding protein)
- CYP27A1 (cytochrome P450 family 27 subfamily A member 1)
- MSMO1 (methylsterol monooxygenase 1)
- FDPS (farnesyl diphosphate synthase)
- LIPE (lipase E, hormone sensitive type)
- NSDHL (NAD(P) dependent 3-beta-hydroxysteroid dehydrogenase NSDHL)
- SNX17 (sorting nexin 17)
- CYP1A2 (cytochrome P450 family 1 subfamily A member 2)
- INSIG1 (insulin induced gene 1)
- MVD (mevalonate diphosphate decarboxylase)
- TSKU (tsukushi, small leucine rich proteoglycan)
- IDH2 (isocitrate dehydrogenase (NADP(+)) 2)
- CLN6 (CLN6 transmembrane ER protein)
- APOB (apolipoprotein B)
- UGT1A3 (UDP glucuronosyltransferase family 1 member A3)
- CH25H (cholesterol 25-hydroxylase)
- LDLRAP1 (low density lipoprotein receptor adaptor protein 1)
- CYP39A1 (cytochrome P450 family 39 subfamily A member 1)
- LSS (lanosterol synthase)
- TM7SF2 (transmembrane 7 superfamily member 2)
- FDX1 (ferredoxin 1)
- CES1 (carboxylesterase 1)
- G6PD (glucose-6-phosphate dehydrogenase)
- ACAA2 (acetyl-CoA acyltransferase 2)
- OSBPL5 (oxysterol binding protein like 5)
- PIP4P1 (phosphatidylinositol-4,5-bisphosphate 4-phosphatase 1)
- HMGCR (3-hydroxy-3-methylglutaryl-CoA reductase)
- CYP46A1 (cytochrome P450 family 46 subfamily A member 1)
- CYP11B2 (cytochrome P450 family 11 subfamily B member 2)
- CYP51A1 (cytochrome P450 family 51 subfamily A member 1)
- APOE (apolipoprotein E)
- ACLY (ATP citrate lyase)
- SREBF2 (sterol regulatory element binding transcription factor 2)
- MVK (mevalonate kinase)
- APOA5 (apolipoprotein A5)
- STAR (steroidogenic acute regulatory protein)
- APOA4 (apolipoprotein A4)
- CYP3A4 (cytochrome P450 family 3 subfamily A member 4)
- SREBF1 (sterol regulatory element binding transcription factor 1)
- AKR1D1 (aldo-keto reductase family 1 member D1)
- HMGCS1 (3-hydroxy-3-methylglutaryl-CoA synthase 1)
- IDH3B (isocitrate dehydrogenase (NAD(+)) 3 non-catalytic subunit beta)
- SC5D (sterol-C5-desaturase)
- IL4 (interleukin 4)
- CYP11B1 (cytochrome P450 family 11 subfamily B member 1)
- CYP2D6 (cytochrome P450 family 2 subfamily D member 6 (gene/pseudogene))
- NR0B2 (nuclear receptor subfamily 0 group B member 2)

Identifier: GO:1902652
Synonyms: secondary alcohol metabolism
Parent terms: is a alcohol metabolic process
Child terms with annotated genes: isocitrate metabolic process (5); cholesterol metabolic process (84); zymosterol metabolic process (16); vitamin D3 metabolic process (2); secondary alcohol biosynthetic process (30)
